Organism: Homo sapiens
Source: ChEA3 tissue library, muscle
Content: genes co-expressed with the factor in samples of this tissue

Co-expressed genes (300):
ZNF354A BBS10 ETAA1 PRPF40A ZNF184 NKAPD1 ANKRD49 TBK1 CCDC112 KRCC1 CEP120 AP1AR RAB28 PALB2 NFXL1 BBS7 RIMOC1 TOPORS CEP290 METTL4 IFT74 TRUB1 AZI2 SPART TENT4B
CHMP2B LRRCC1 MANEA MBLAC2 SNX6 ZNF607 THOC2 FAM76B SMARCA5 POT1 MIS18BP1 AGGF1 PGBD1 ZUP1 TIPRL JRKL ARL6 LCA5 POLR1F SUZ12 SSB CD2AP WDR48 RBBP9 SAXO6
ZNF449 RBBP8 POLR3F RAB9A MTDH CSNK1G3 ASB7 SACM1L WDSUB1 CAAP1 ARL13B KYAT3 UBXN4 TMTC3 ZMYM1 MBD4 ZSCAN26 RARS1 CCDC82 EIF2S2 CEP162 SMC3 ZFP69 SMIM10 PPP4R3A
DDX50 DCAF17 PRELID3B FIP1L1 DCUN1D4 SASS6 UFM1 YEATS4 RAD50 CMTM1 CFAP97 SMARCAD1 RP11-717K11.2 SHOC2 CUL4B ARL1 ODR4 MASTL POLD3 ORMDL1 CTD-2124B8.2 C1GALT1C1 LRRC40 ZNF613 HIF1A
CENPQ DNAI3 C5orf15 TMEM184C TDP2 CEP57 CCDC6 RBMX2 SRP54 LRIF1 GTF2H1 NUDCD1 OSBPL8 SNX16 VPS26A ZNF112 SMIM15 MSANTD4 XRN2 BBX CYP51A1 ZNF281 SPIN3 GOLGB1 TPR
LZTFL1 IFIT5 CNOT8 C5orf34 ZFR BUD13 ZNF155 SLC39A6 SAR1A EXOC1 ESF1 ZBTB1 ANKRA2 ZBTB33 NUB1 SAMD12 GTF2E1 PIGK TARS1 DIMT1 TAF1A SOCS4 NOC3L SLF1 LARP7
GPR180 BRCA2 DNAJC8 ZSCAN12 SET DEK ATG4C RAD17 NECAP1 SNW1 ZBTB41 SENP1 PLRG1 TMCO1 CDC40 RIOK1 EVI2A FANCL ARFIP1 RAB5A PDCD10 HSD17B12 PPWD1 ABITRAM TIGD2
POC5 MOB1A B2M DCLRE1A KCTD3 EED PPIL4 BBS12 EIF3M REEP3 HAUS6 LEO1 FADS1 C10orf88 ZFP1 RAB6A SMNDC1 DCPH1 ZBED11 SMC4 CBX3 FASTKD3 CPAP MAP9 PDS5A
ZNF146 C3orf38 RPL26 ASCC3 EIF2AK2 CLINT1 TGDS PCNP CMTR2 CPSF3 ATG3 DDX20 GCC2 GDI2 SLC71A1 CWC22 TMEM123 ZNF816 COMMD2 PDCD6IP RBM27 SDAD1 PIGCP1 PRKCI DNAJB14
ZNF222 SIKE1 NANP ANAPC4 RFC4 GABPA JADE3 TAX1BP1 TUBE1 NUDT21 LIG4 GMCL1 CPNE3 LDAH RAD18 IQCB1 UBA6 ACSL3 DYNLT2 NUFIP1 RAB8A PUM3 ERP44 LRRC8D RAB11A
ZNF836 FAM204CP RYK UBA3 BLZF1 DRAM2 CCDC59 TOPBP1 ADSS2 TMEM263 RP11-134F2.8 RP11-463D19.2 COG6 TUT7 PKN2 FPGT TYW3 WDHD1 SYF2 MEAF6 EXOSC9 TMOD3 ABI1 CISD2 CGGBP1
ELMOD2 PSMA4 GLMN ZKSCAN4 EIF2S1 ZNF223 VPS4B MTND2P26 CDC23 FAM149B1 FMR1 ARL15 ANKRD36BP1 GLRB SLC38A2 GNPDA2 LYSMD3 ZNF180 DUS4L TCEA1 ZNF260 HNRNPA1P29 TMEM39A FAM111A ATG5

Transcription factor: ZNF182 (zinc finger protein 182)
